# effector

Organism: Homo sapiens
Source: Harmonizome dataset Phosphosite Textmining Biological Term Annotations
Set type: biological term
Association: protein-biological term associations by occurrence of biological term in abstracts of publications describing phosphosite on protein
Measurement: association by text-mining

Genes (405):
RHOU, OPRK1, RPS6KB1, ALYREF, PDZD11, DOK1, IRS2, IL4R, PXN, HCLS1, COX7C, NPM1, DSTN, STAT5B, PRKD1, GNAQ, ATM, SYN3, WASL, DIAPH1, RPS6, NF2, ADAM17, GLI1, MSX2,
BPGM, ATG5, CHEK1, FLT1, CDC25C, RAB11FIP2, PPP1R14A, TIAM1, MYL12B, BCL2L11, AP2B1, CRMP1, DCLRE1C, EFNB2, BBC3, NPHS1, LIMK1, FLT3, MAPK8, PLEKHG5, MAPT, RAPGEF1, LIMK2, E2F3, BTK,
BID, PDE6G, PA2G4, STAT1, TSC2, SMAD1, ASAP3, SMC1A, BCL2, CSF2RB, CTTN, NOS2, IRF5, CLTC, CD22, PLA2G4A, RPS6KB2, MTOR, BLNK, PTEN, ADD1, CLEC1B, PTPRA, PAK4, AGAP2,
RGS16, SATB1, NR3C1, H3C1, SNAP25, CREB1, PTPN1, CXCR4, CASP9, ZAP70, STK4, TNNT2, TSC1, NYAP2, IRF3, DCP1A, HTR2A, CRHR1, WWOX, GRIN1, XPO1, OPRM1, PANX2, AICDA, ARFIP2,
PPP2R5D, SH2B3, RAPH1, H2AX, MARK2, ABL1, PDE6H, KRT8, RPTOR, PARVA, AKTIP, CRK, APBB2, PLK1, DAPK1, CD79A, EIF4EBP1, ARHGEF2, JAK2, RABEP1, NFE2, SMAD4, MYH9, NR2C1, MYC,
STMN1, PDPK1, LPCAT1, SH3GL2, APPL1, IQGAP1, ACACA, MAP2K2, EEA1, MEF2D, EPOR, PTGIR, KCNK2, DAPP1, RGS14, KALRN, TP53, CHUK, DNM2, BAIAP2, VASP, CD3E, RET, ATRIP, IFI16,
ERF, EIF4E, BAD, AKT1, MARCKS, CRYAB, ERBB2, PAK2, PLSCR3, PIK3AP1, PDX1, RPS6KA5, PRKCQ, FGF2, PRKCE, G3BP1, MCM2, ETS1, CREM, ALB, CD84, GIT1, MUC1, PEA15, SETMAR,
TNNI3, SMAD2, DCTN1, GABRA1, AVEN, PPARA, MAPK15, IER3, RALA, RRAS, PDGFRB, CCR5, CRKL, AKT2, MAPK3, PRKAA1, FOXO4, EIF2S1, CASP8, SRC, ITGB4, CTLA4, SIT1, PKLR, ETV1,
BMX, GNAZ, DDX5, PJA2, GRIA1, TWIST1, NTRK2, AKT1S1, MAPKAPK2, RDX, ALK, PPP1R1B, PIK3R1, FOXO1, RAB24, CDK5, ARHGDIA, PRKCD, PAK1, TIAM2, GRK2, SYN1, CAT, PRKAA2, MAPKAPK3,
LAT, NFATC1, USO1, PRKCA, ADRA2A, STK38, GJA1, PDE3B, PTPRE, MAPK1, PRKCB, PYGM, LRRK2, MAPK14, GSK3A, IGF1R, GSK3B, MAP3K8, NEDD4L, NDRG1, HSPB1, BRAF, RTKN, VAV1, RPS6KA1,
ARHGAP15, ZFP36, RPS6KA3, NFKBIA, PLCG1, DPYSL2, FCRL6, RB1, GAP43, PPARG, KSR1, ARPP21, RAB3IP, PKM, STAT4, MT-CO2, MYL9, MSN, CALD1, EIF2S3, PKN1, RASSF1, PTTG1, IRS1, EZR,
PDGFRA, BRSK2, FHIT, KCNJ11, CD247, NKX3-1, MAP2K1, STK3, AJUBA, STMN2, CTNNB1, DAB1, NCBP1, KDR, PI4KB, RYR1, TRIM28, PARD3, TIGIT, STAT3, NOS3, COX5B, AXL, RAF1, PLN,
KMT2A, JUN, MDM2, MEF2C, PPP2CA, RAD9A, AGTR1, ARHGEF7, DNM1L, JAK1, VIM, PDC, BIRC5, GCH1, RRN3, RHOA, STAT5A, EIF3F, STT3A, CAD, GNA15, CALM1, MET, FXR1, PPP1R12A,
TBC1D4, RPH3A, PTK2, CROCC, PTK2B, LHCGR, RIN1, EMD, SHC1, ATF2, EGFR, CHEK2, CFL1, RAB11FIP3, WASF1, MAP4K1, YAP1, STK11, KRAS, DVL2, RELA, BRSK1, GAB2, PAK3, ELK1,
AAK1, TBX21, LCK, CDKN1B, SLC12A3, CDK1, NBN, RYR2, CAMK2A, ACAP1, CASP6, NTRK1, FADD, RIMS1, PIKFYVE, RBSN, BUB1B, SMAD3, RUFY1, RAP1B, RAPGEF2, PTPN5, CAV1, CACNA1H, CSF1R,
GAPDH, ERBB3, GABBR1, ANKRD17, MAFA, RRM2, IQGAP2, BCAR1, ARHGAP35, MED1, HCN4, CEBPB, FMR1, SYK, STAT6, SRCIN1, PRLR, SP1, WAS, GATA4, NET1, COX5A, AGO2, MAP3K5, DAB2,
IKBKB, ROCK2, PRDX1, RAB11FIP5, FOXO3
